Organism: Canis lupus familiaris
Source: Gene Ontology annotations
Aspect: molecular function
Evidence codes: IEA electronic annotation

Genes annotated directly (2):
- TIRAP (TIR domain containing adaptor protein): enables, IEA
- LY96 (lymphocyte antigen 96): enables, IEA

GO term: Toll-like receptor 4 binding
Binding to a Toll-like 4 protein, a pattern recognition receptor that binds bacterial lipopolysaccharide (LPS) to initiate an innate immune response.
Identifier: GO:0035662
Synonyms: TLR4 binding
Parent terms: is a Toll-like receptor binding
